Organism: Bos taurus
Source: Gene Ontology annotations
Aspect: molecular function
Evidence codes: IEA electronic annotation

Genes annotated directly (1):
- SLC5A1 (solute carrier family 5 member 1): enables, IEA

GO term: alpha-glucoside transmembrane transporter activity
Enables the transfer of alpha-glucosides from one side of a membrane to the other. Alpha-glucosides are glycosides in which the sugar group is a glucose residue, and the anomeric carbon of the bond is in an alpha configuration.
Identifier: GO:0015151
Parent terms: is a glucoside transmembrane transporter activity
